Organism: Homo sapiens
Source: SMPDB, Enrichment Map gene sets

Genes (24):
AGXT, ALAS1, ALDH2, AMT, CTH, DLD, DMGDH, GAMT, GARS1, GATM, GCAT, GLDC, GLYCTK, GNMT, MAOA, PHGDH, PSAT1, PSPH, SARDH, SARS1, SDS, SHMT1, SHMT2, SRR

Pathway: Glycine and Serine Metabolism
Identifier: SMP0000004
